Relations of Homo sapiens MYO7A in MSigDB transcription factor motif sets, through Pathway Commons

MYO7A has its expression controlled by ATF3; MYOD1; REPIN1; TCF3; TFAP4; UBP1.